Organism: Caenorhabditis elegans
Source: WormEnrichr library GO Cellular Component 2018
Set type: genes annotated to a Gene Ontology cellular component

Genes (30):
lsm-3, ntl-9, lsm-1, panl-3, larp-1, alg-1, dcap-2, panl-2, disl-2, ntl-3, rpb-4, cgh-1, ain-1, car-1, dcs-1, rpb-7, dcap-1, ntl-2.1, patr-1, nhl-2, pab-1, edc-3, lsm-6, ccf-1, ZC190.4,
let-711, lsm-4, gut-2, tag-30, ntl-2.2

Gene list: P-body (GO:0000932)
